Organism: Homo sapiens
Source: miEAA, miRTarBase mature

microRNAs (20):
hsa-miR-7110-3p, hsa-miR-411-5p, hsa-miR-6881-3p, hsa-miR-3183, hsa-miR-4753-3p, hsa-miR-3158-3p, hsa-miR-130b-5p, hsa-miR-3615, hsa-miR-4723-3p, hsa-miR-6817-3p, hsa-miR-6873-3p, hsa-miR-516b-3p, hsa-miR-6780a-3p, hsa-miR-7162-5p, hsa-miR-6833-3p, hsa-miR-6769b-3p, hsa-miR-7111-3p, hsa-miR-4768-5p, hsa-miR-516a-3p, hsa-miR-6809-3p

microRNA set: GDAP1L1
